InterPro Predicted Protein Domain Annotations
Organism: Homo sapiens
Source: Harmonizome
Protein domains predicted for gene products based on sequence similarity to known domain signatures

Phospholipid-transporting ATPase ID: ATP8B2
Ribosomal protein S5/S7: MRPS7, RPS5
FANCI helical domain 2: FANCI
Calcium-activated chloride channel protein: CLCA1, CLCA2, CLCA4
DNA polymerase delta/II small subunit family: POLD2
cAMP-responsive element-binding protein 3-like protein 3: CREB3L3
Mediator complex, subunit Med25, synapsin 1: MED25
Xanthine dehydrogenase, small subunit: XDH
Chromosome segregation protein Spc25: SPC25
Phenylalanyl-tRNA synthetase, class IIc, beta subunit, archae/euk cytosolic: FARSB
AVL9/DENND6 domain: AVL9, DENND6A, DENND6B
Neuromedin U, amidation site: NMS, NMU
Peptidase S9A, N-terminal domain: PREP, PREPL
Atypical dual specificity phosphatase, subfamily B: DUSP14, DUSP18, DUSP21
Ligand-dependent nuclear receptor-interacting factor 1: LRIF1
Bladder cancer-related BC10: BLCAP
Pyridoxamine 5'-phosphate oxidase, conserved site: PNPO
Nuclear phosphoprotein p8, DNA binding: NUPR1, NUPR2
P-selectin glycoprotein ligand 1: SELPLG
Succinate dehydogenase/fumarate reductase N-terminal: SDHB
Fumarate reductase/succinate dehydrogenase, FAD-binding site: SDHA
Gap junction beta-5 protein (Cx30.3): GJB4
Formin-binding protein 1-like: FNBP1L
tRNA-binding domain: AIMP1, YARS1
Epithelial-stromal interaction protein 1: EPSTI1
Heavy metal-associated domain, copper ion-binding: ATP7A, ATP7B
Ribosomal protein L34e, conserved site: RPL34
Glycine receptor alpha1: GLRA1
Vacuolar membrane-associated protein Iml1: DEPDC5
Mediator complex, subunit Med23: MED23
